Disease: Mutism
Species: Homo sapiens
Database: DisGeNET, all sources
UMLS: C0026884
Class: Disease or Syndrome

Score 0.1 to 0.3 (42):
MEF2C, ACTB, ACTG1, ATP1A3, COL1A1, COL1A2, COX7B, CSF1R, FGFR1, FTL, FUS, GLE1, GRN, HCCS, HNRNPA1, HNRNPA2B1, KRAS, MAPT, NDUFA6, PLEC, PSEN1, SMARCA2, TBP, TCF4, VCP,
SQSTM1, ADAMTS2, SLC9A6, TARDBP, CHMP2B, TBK1, TREM2, NDUFB11, TMEM106B, PRDM8, EHMT1, SLC19A3, SHANK3, AMER1, CKAP2L, C9orf72, CHCHD10

Score below 0.1, mostly text-mined (5):
- NOS1 (nitric oxide synthase 1)
- NOS2 (nitric oxide synthase 2)
- RASA2 (RAS p21 protein activator 2)
- LINS1 (lines homolog 1)
- ZBTB38 (zinc finger and BTB domain containing 38)
